SUSD4 (Homo sapiens): relations recorded in curated interaction databases

SUSD4 interacts with ADAMTS2 (IntAct/BioGRID) [PMID 26186194, 28514442, 33961781]; ARSA (IntAct/BioGRID) [PMID 28514442]; ARSB (IntAct/BioGRID) [PMID 26186194, 28514442, 33961781]; ARSK (IntAct/BioGRID) [PMID 26186194, 28514442, 33961781]; ATP12A (IntAct/BioGRID) [PMID 26186194, 28514442, 33961781]; CACNA2D1 (IntAct/BioGRID) [PMID 26186194, 28514442]; CCDC85C (IntAct/BioGRID) [PMID 26186194, 28514442, 33961781]; CERCAM (IntAct/BioGRID) [PMID 26186194, 28514442, 33961781]; CNTNAP3 (IntAct/BioGRID) [PMID 26186194, 28514442, 33961781]; CTSF (BioGRID) [PMID 26186194, 33961781]; DHPS (IntAct/BioGRID) [PMID 26186194, 28514442, 33961781]; DYNC2I2 (BioGRID) [PMID 26186194]; ECE1 (IntAct/BioGRID) [PMID 28514442, 33961781]; ENTPD6 (BioGRID) [PMID 26186194]; FAM234B (BioGRID) [PMID 26186194]; FAT1 (BioGRID) [PMID 26186194]; FRAS1 (IntAct/BioGRID) [PMID 26186194, 28514442, 33961781]; FUT11 (IntAct/BioGRID) [PMID 26186194, 28514442, 33961781]; GFPT2 (BioGRID) [PMID 26186194]; HAPLN3 (BioGRID) [PMID 26186194, 33961781]; HNF4A (BIND) [PMID 14988562]; HSD17B8 (IntAct/BioGRID) [PMID 26186194, 28514442, 33961781]; HSPA5 (BioGRID) [PMID 33961781]; IL17RA (IntAct/BioGRID) [PMID 26186194, 28514442]; ITGA7 (IntAct/BioGRID) [PMID 26186194, 28514442, 33961781].
SUSD4 interacts with ITGA8 (IntAct/BioGRID) [PMID 26186194, 28514442, 33961781]; ITGAV (IntAct/BioGRID) [PMID 26186194, 28514442, 33961781]; LAMA5 (IntAct/BioGRID) [PMID 26186194, 28514442]; LRP5 (IntAct/BioGRID) [PMID 26186194, 28514442, 33961781]; MAN2A2 (IntAct/BioGRID) [PMID 26186194, 28514442, 33961781]; MAPK6 (IntAct) [PMID 21900206]; MEOX2 (BioGRID) [PMID 32296183]; MOXD1 (BioGRID) [PMID 26186194]; NAGLU (IntAct/BioGRID) [PMID 26186194, 28514442]; NID2 (IntAct/BioGRID) [PMID 26186194, 28514442, 33961781]; NLGN2 (IntAct/BioGRID) [PMID 26186194, 28514442, 33961781]; NNT (IntAct/BioGRID) [PMID 26186194, 28514442, 33961781]; PAM (BioGRID) [PMID 26186194]; PCOLCE2 (IntAct/BioGRID) [PMID 26186194, 28514442]; PLXNA1 (BioGRID) [PMID 26186194]; PLXNA2 (IntAct/BioGRID) [PMID 26186194, 28514442, 33961781]; POGLUT1 (IntAct/BioGRID) [PMID 26186194, 28514442, 33961781]; POGLUT3 (BioGRID) [PMID 26186194]; TCTN1 (IntAct/BioGRID) [PMID 28514442]; TOR3A (IntAct/BioGRID) [PMID 26186194, 28514442, 33961781]; TUBA4A (IntAct/BioGRID) [PMID 28514442]; TUBB3 (IntAct/BioGRID) [PMID 28514442]; TXNDC11 (BioGRID) [PMID 26186194]; TXNDC16 (IntAct/BioGRID) [PMID 28514442]; UBQLN2 (IntAct/BioGRID) [PMID 32296183].